Transcription factor: MYPOP (Myb related transcription factor, partner of profilin)
Species: Homo sapiens
Database: ChEA3 tissue library, muscle
Content: genes co-expressed with the factor in samples of this tissue

Co-expressed genes (300):
LSM10, CTDNEP1, ZNF524, C6orf136, EMC6, ZNF358, CPTP, TXN2, POLR2J, TMEM11, ZNF865, MRPS24, SPATA2, MAP3K10, QDPR, MAF1, SMDT1, DHPS, ATP5F1D, MRPL34, CISD3, FASTK, ZNF784, PSMF1, UBL7,
MDH2, EIF4EBP3, MAP2K7, TMEM143, NLRX1, ARAF, ZNF579, NUDT8, SDR39U1, SLC2A4RG, MIF4GD, HIGD2A, SIRT3, SH2B2, PRICKLE3, PDE4A, BCL7B, PAM16, USF2, SLC35A4, DEXI, TUSC2, ECH1, ALKBH7, ENDOG,
MRPL38, FAM89B, TMEM203, COX6A2, FXYD1, SSU72, SCN1B, DEDD, FAM50B, TBX1, DBNDD2, TMEM186, MRPL2, UBALD2, TECR, IDH3G, SPSB3, ASB12, MACROD1, AURKAIP1, MRPL43, DMTN, BANF1, RPP25L, CUEDC1,
TCF15, RSAD1, TMEM150A, CARM1, SLC25A11, DYNLL2, ORAI1, CLPP, SAMM50, DVL1, AKT1S1, ARL2, HOXC9, TESK1, METTL25B, C16orf86, CRAT, FRS3, ATG4D, TBC1D17, GAMT, POLR3GL, MRPL16, ARX, COX8A,
NDUFS8, NDUFB4, HCCS, DNAJC4, LIN7B, IMPA2, COQ3, DECR2, LRRC20, FOXO4, ZNF511, HDAC11, MAP2K2, PPM1J, LMO1, UBXN1, PGP, POLR2I, CACNG6, EEFSEC, PMVK, SHARPIN, ACADS, SPR, MLX,
MESP1, HCFC1R1, TAFAZZIN, ABHD14A, CDK11B, NDUFA8, NDUFB10, BORCS6, MPND, SNRNP25, SURF1, CHMP6, NKAIN1, CUEDC2, NDUFC1, LBX1, DBNDD1, MOB2, NR1H2, SPATA24, HMBS, GTPBP6, DNPH1, MRPL41, PRSS56,
RTN2, HIRIP3, CHCHD10, ST3GAL3, HOXC10, FUZ, RILP, FBRSL1, HSF1, SLC25A38, ATPAF2, OR7E47P, PTGES2, HSPB6, GOT2, SOX18, ASB10, MRPL12, KLHL38, PPP1R1A, FBXO6, TMEM52, UBE2B, TMEM205, NOL3,
ANKRD35, NTMT1, UCKL1, COX5A, SNAPIN, COX4I2, CNKSR1, PHYH, TACO1, FHOD1, HEXD, REXO4, UBL4A, CLYBL, SP2, UCK1, WDR62, GSK3A, ECHS1, TLE5, ATP5MC1, GPIHBP1, DENND4B, SLC25A28, UQCC6,
SCN4B, PLCD3, CBX7, NDUFS2, HIGD1B, THEM6, NATD1, D2HGDH, S100A1, CCDC106, CA4, ATP5MC2, KEAP1, IFRD2, HADH, ECSIT, THAP7, CIMAP1D, DYRK1B, NPEPL1, PLPP7, LRRC14B, PWWP2B, FHL3, UQCC5,
TMEM201, NHERF2, UBAC1, TLE2, TRIM50, MRPL24, LYRM9, ERAL1, NDUFA7, MRPS18B, FTH1P19, CHCHD4, PDK2, NDUFV1, MAOB, VPS4A, ISCU, DTNBP1, PIGZ, SHISA4, LDHD, AVPR2, DHRS4, HMGCL, ADSS1,
NDUFS3, SYPL1, MRPS18A, OXA1L, TMEM177, DCXR, KBTBD13, PTGDR2, CATSPER3, SIRT4, MICOS13, BTBD6, CTF1, ZNF672, MRPS7, UPK3A, DCTN3, COQ9, GSTM4, RNF10, VEGFB, RP11-730A19.9, NT5M, C15orf61, NDUFC2,
DNPEP, CFAP46, TPRG1L, ESRRA, FIS1, PEX5, CMBL, IPO13, TOLLIP, GPT, CNPPD1, ZNF787, CYSTM1, CYC1, PLAAT1, CAMTA2, CACNG1, C3orf18, DUSP26, POLL, GDF1, AIMP2, RTN4IP1, PREB, MAP2K3
